Gene list: PMC5745761-4252974.f2.xlsx-dn A Vs N-Unnamed 15
Species: Homo sapiens
Database: Enrichr library Rummagene signatures
Study: PMC5745761
Set type: gene sets mined from supplementary tables of open-access papers
Resource: https://rummagene.com/

Labelled down (13):
CHRNB2, LRP1, LRRC1, MCAM, PRR5, RLN3, TMEM252, TPT1, TPT1P8, TTC32, ZEB2, ZFP28, ZSWIM6
